Transcription factor: Sp1 (Sp1 transcription factor) (part 1 of 3)
Species: Rattus norvegicus
Database: TFLink, small- and large-scale evidence

Targets (9372):
2510039O18Rikl, 2610008E11Rikl, 2700097O09Rikl, 2810025M15Rikl, 9030612E09Rikl, 9530082P21Rikl, A1cf, Aaas, Aacs, Aadacl2fm3, Aadacl3, Aadat, Aagab, Aak1, Aamp, Aar2, Aars1, Aars2, Aarsd1, Aasdhppt, Aass, Aatf, Abat, Abca1, Abca2,
Abca3, Abca5, Abca7, Abca8, Abca8a, Abcb10, Abcb1a, Abcb1b, Abcb4, Abcb6, Abcb8, Abcc10, Abcc2, Abcc3, Abcc4, Abcc5, Abcc6, Abcd1, Abcd2, Abcd3, Abcd4, Abce1, Abcf1, Abcf2, Abcf3,
Abcg1, Abcg2, Abhd1, Abhd11, Abhd12, Abhd13, Abhd14a, Abhd14b, Abhd15, Abhd16a, Abhd17a, Abhd17b, Abhd17c, Abhd18, Abhd2, Abhd3, Abhd4, Abhd5, Abhd8, Abi1, Abi3, Abitram, Abl1, Abl2, Ablim2,
Ablim3, Abr, Abracl, Abraxas1, Abt1, Abtb1, Abtb3, Acaa1a, Acaa2, Acad10, Acad11, Acad8, Acad9, Acadl, Acadm, Acads, Acadsb, Acadvl, Acap2, Acap3, Acat1, Acat2, Acat2l1, Acbd3, Acbd4,
Acbd5, Acbd6, Accs, Acd, Acer2, Acer3, Acin1, Ackr2, Ackr3, Acly, Acnat2, Aco1, Aco2, Acot12, Acot13, Acot2, Acot3, Acot4, Acot5, Acot7, Acot8, Acot9, Acox1, Acox3, Acp1,
Acp2, Acp5, Acp6, Acsf2, Acsf3, Acsl1, Acsl4, Acsl5, Acsm1, Acsm2, Acsm3, Acsm5, Acss1, Acss2, Acss3, Acta1, Actb, Actg1, Actl6a, Actl6b, Actmap, Actn1, Actn2, Actn3, Actn4,
Actr10, Actr1a, Actr1b, Actr2, Actr3, Actr5, Actr6, Actr8, Actrt3, Acvr1b, Acvr1c, Acvr2a, Acvr2b, Acy1, Acy3, Acyp1, Ada, Adam10, Adam11, Adam15, Adam17, Adam19, Adam23, Adam9, Adamts1,
Adamts10, Adamts15, Adamts17, Adamts3, Adamts5, Adamts9, Adamtsl4, Adap2, Adar, Adarb1, Adat1, Adat2, Adck1, Adck2, Adcy10, Adcy6, Adcy9, Add1, Adgra3, Adgre5, Adgrg6, Adgrl1, Adh1c, Adh5, Adh6,
Adipor1, Adk, Adnp, Adora1, Adora2a, Adora2b, Adpgk, Adprh, Adprm, Adprs, Adra2b, Adrb1, Adrb2, Adrm1, Adsl, Adss1, Adss2, Adtrp, Aen, Afap1l1, Afap1l2, Aff1, Aff4, Afg2a, Afg3l1,
Afg3l2, Afmid, Aftph, Aga, Agap3, Agbl3, Agbl5, Ager, Agfg1, Agfg2, Agk, Agl, Agmat, Ago1, Ago3, Agpat1, Agpat4, Agpat5, Agps, Agrn, Agrp, Agt, Agtr1, Agtrap, Agxt,
Agxt2, Ahctf1, Ahcy, Ahcyl1, Ahcyl2, Ahdc1, Ahsa1, Ahsa2, Aida, Aif1l, Aifm1, Aig1, Aimp1, Aimp2, Aip, Airim, Ajuba, Ak2, Ak3, Ak4, Ak6, Ak7, Ak9, Akap10, Akap11,
Akap12, Akap13, Akap17a, Akap17b, Akap5, Akap8l, Akap9, Akip1, Akirin1, Akirin2, Akna, Akr1a1, Akr1b1, Akr1c12, Akr1c13, Akr1c14, Akr1c19, Akr1d1, Akr1e2, Akr7a2, Akr7a3, Akt1s1, Aktip, Alad, Alas1,
Alb, Albfm1, Alcam, Aldh16a1, Aldh1a1, Aldh1a2, Aldh1a3, Aldh1b1, Aldh1l2, Aldh2, Aldh3a2, Aldh3b1, Aldh5a1, Aldh6a1, Aldh7a1, Aldh8a1, Aldh9a1, Aldoa, Aldob, Aldoc, Alg1, Alg10, Alg11, Alg12, Alg13,
Alg14, Alg2, Alg3, Alg5, Alg8, Alg9, Alkbh2, Alkbh3, Alkbh4, Alkbh5, Alkbh7, Alkbh8, Alms1, Alox12, Alox5, Aloxe3, Alpk1, Alpl, Als2, Alyref, Amacr, Ambp, Ambra1, Amd1, Amdhd1,
Amdhd2, Amer1, Amfr, Amigo2, Ammecr1, Ammecr1l, Amn1, Amotl2, Ampd2, Amt, Amy1, Amz2, Anapc10, Anapc11, Anapc13, Anapc16, Anapc2, Anapc4, Anapc5, Anapc7, Angel1, Angptl2, Angptl3, Angptl4, Ankdd1a,
Ankef1, Ankfy1, Ankh, Ankhd1, Ankib1, Ankle1, Ankle2, Ankmy1, Ankmy2, Ankra2, Ankrd10, Ankrd13a, Ankrd13b, Ankrd13c, Ankrd13d, Ankrd16, Ankrd17, Ankrd2, Ankrd26, Ankrd27, Ankrd29, Ankrd33b, Ankrd35, Ankrd37, Ankrd39,
Ankrd40, Ankrd42, Ankrd44, Ankrd49, Ankrd50, Ankrd52, Ankrd53, Ankrd54, Ankrd55, Ankrd6, Ankrd9, Anks1a, Anks3, Anks6, Ankzf1, Ano10, Ano6, Ano8, Anp32a, Anp32b, Anp32e, Antkmt, Antxr2, Anxa11, Anxa4,
Anxa5, Anxa6, Anxa7, Aopep, Aox1, Ap1ar, Ap1b1, Ap1g2, Ap1m1, Ap1m2, Ap1s1, Ap1s2, Ap1s3, Ap2a1, Ap2s1, Ap3b1, Ap3d1, Ap3m1, Ap3s1, Ap4b1, Ap4e1, Ap4m1, Ap4s1, Ap5b1, Ap5m1,
Ap5s1, Apaf1, Apba1, Apba3, Apbb3, Apeh, Apex1, Apex2, Aph1a, Api5, Apip, Aplf, Aplp1, Apmap, Apoa1, Apoa2, Apoa4, Apoa5, Apob, Apobec1, Apobec3, Apoc3, Apoc4, Apoe, Apof,
Apoh, Apol3l1, Apol7bl1, Apom, Apon, Apoo, Apool, App, Appbp2, Appl2, Aprt, Aptx, Aqp8, Aqr, Ar, Araf, Arap2, Arb2a, Arc, Arcn1, Areg, Arel1, Arf1, Arf2, Arf3,
Arf4, Arf5, Arf6, Arfgap1, Arfgap2, Arfgap3, Arfgef1, Arfgef2, Arfip1, Arfip2, Arfrp1, Arg1, Arg2, Arglu1, Arhgap1, Arhgap10, Arhgap11a, Arhgap12, Arhgap17, Arhgap18, Arhgap19, Arhgap24, Arhgap25, Arhgap26, Arhgap28,
Arhgap29, Arhgap31, Arhgap35, Arhgap39, Arhgap44, Arhgap45, Arhgap5, Arhgap8, Arhgdia, Arhgef10l, Arhgef11, Arhgef12, Arhgef16, Arhgef17, Arhgef19, Arhgef2, Arhgef26, Arhgef3, Arhgef37, Arhgef39, Arhgef40, Arhgef7, Arid1a, Arid2, Arid3a,
Arid3b, Arid3c, Arid4a, Arid5a, Arih1, Arih2, Arl1, Arl13b, Arl14, Arl14ep, Arl15, Arl16, Arl2, Arl2bp, Arl4a, Arl4d, Arl5a, Arl5b, Arl6, Arl6ip1, Arl6ip4, Arl6ip5, Arl6ip6, Arl8b, Armc1,
Armc10, Armc2, Armc6, Armc7, Armc8, Armc9, Armcx3, Armh1, Arnt, Arpc1a, Arpc1b, Arpc2, Arpc3, Arpc4, Arpc5, Arpc5l, Arpp19, Arrb1, Arrb2, Arrdc1, Arrdc2, Arrdc3, Arrdc4, Arsa, Arsk,
Arsl, Art3, Artn, Arv1, Arvcf, Arx, As3mt, Asah1, Asap3, Asb13, Asb3, Asb6, Asb7, Asb8, Ascc1, Ascc3, Asf1a, Asf1b, Asgr1, Asgr2, Ash1l, Ash2l, Asic1, Asic5, Asl,
Asmtl, Asns, Aspdh, Aspg, Asph, Asphd1, Aspm, Aspscr1, Asrgl1, Ass1, Astl, Atad1, Atad2, Atad2b, Atad3a, Atad5, Atat1, Ate1, Atf2, Atf4, Atf5, Atf6, Atf6b, Atf7, Atg10,
Atg101, Atg12, Atg16l1, Atg16l2, Atg2a, Atg3, Atg4b, Atg4d, Atg9a, Atic, Atl2, Atm, Atoh1, Atoh7, Atoh8, Atosa, Atosb, Atox1, Atp10d, Atp11a, Atp13a1, Atp13a2, Atp13a3, Atp1a1, Atp1a3,
Atp1b1, Atp1b2, Atp23, Atp2a2, Atp2a3, Atp2b1, Atp5f1a, Atp5f1b, Atp5f1c, Atp5f1d, Atp5f1e, Atp5if1, Atp5mc1, Atp5mc2, Atp5mc3, Atp5me, Atp5mf, Atp5mg, Atp5mk, Atp5mpl, Atp5pd, Atp5pf, Atp5po, Atp6ap1, Atp6ap2,
Atp6v0a1, Atp6v0b, Atp6v0c, Atp6v0d1, Atp6v0e1, Atp6v0e2, Atp6v1a, Atp6v1b2, Atp6v1c1, Atp6v1c2, Atp6v1d, Atp6v1e1, Atp6v1f, Atp6v1g1, Atp6v1g2, Atp6v1h, Atp7a, Atp7b, Atp8b3, Atp9b, Atpaf2, Atpsckmt, Atr, Atraid, Atrn,
Atrx, Atxn2l, Atxn3, Atxn7, Atxn7l1, Atxn7l2, Atxn7l3, Atxn7l3b, Auh, Aunip, Aup1, Aurkb, Avl9, Avpi1, Azgp1, Azi2, Azin1, Azin2, B2m, B3galnt2, B3galt4, B3galt6, B3gat3, B3gnt2, B3gnt7,
B4galnt3, B4galt1, B4galt3, B4galt4, B4galt5, B4galt6, B4galt7, B630019K06Rikl, B9d2, Baat, Babam1, Babam2, Bacc1, Bace2, Bad, Bag1, Bag3, Bag4, Bag6, Baiap2, Baiap2l1, Bambi, Banf1, Banp, Bap1,
Bard1, Barhl1, Basp1, Batf2, Baz1b, Bbln, Bbof1, Bbox1, Bbs10, Bbs2, Bbs4, Bbs5, Bbs7, Bbs9, Bcam, Bcap29, Bcap31, Bcar1, Bcar3, Bcas2, Bcat2, Bccip, Bcdin3d, Bckdha, Bckdhb,
Bckdk, Bcl10, Bcl11a, Bcl11b, Bcl2, Bcl2l1, Bcl2l11, Bcl2l12, Bcl2l13, Bcl2l2, Bcl3, Bcl6, Bcl6b, Bcl7c, Bcl9l, Bclaf3, Bco1, Bco2, Bcor, Bcr, Bcs1l, Bdh1, Bdnf, Bdp1, Becn1,
Bend3, Bend5, Bet1, Bet1l, Bex3, Bfar, Bgn, Bhlha15, Bhlhe40, Bhlhe41, Bhmt, Bhmt2, Bicd2, Bicdl1, Bicdl2, Bid, Bik, Bin1, Bin3, Birc3, Birc5, Birc6, Blm, Blmh, Bloc1s1,
Bloc1s2, Bloc1s3, Bloc1s4, Bloc1s5, Bloc1s6, Bltp1, Bltp2, Bltp3a, Bltp3b, Blvrb, Blzf1, Bmal1, Bmf, Bmp1, Bmp2, Bmp6, Bmp7, Bmper, Bmpr2, Bms1, Bmyc, Bnip1, Bnip2, Bnip3, Bnip3l,
Boc, Bod1, Bod1l1, Bok, Bola1, Bola2, Bola3, Bop1, Bora, Borcs5, Borcs6, Borcs8, Bpgm, Bphl, Bptf, Braf, Brap, Brat1, Brca1, Brca2, Brcc3, Brd1, Brd10, Brd4, Brd7,
Brd8, Brd9, Brf1, Brf2, Bri3, Bri3bp, Brix1, Brk1, Brme1, Brms1l, Brox, Brpf1, Brpf3, Brwd3, Bscl2, Bsdc1, Bsg, Bspry, Bst2, Btaf1, Btbd1, Btbd10, Btbd18, Btbd19, Btbd2,
Btbd6, Btd, Btf3, Btg1, Btg2, Btg3, Btn2a2, Bub1, Bub1b, Bub3, Bud13, Bud23, Bud31, Bysl, Bzw1, Bzw2, C10h16orf90, C10h17orf100, C10h17orf58, C10h17orf75, C10h5orf15, C11h21orf91, C11h22orf39, C11h3orf70, C12h12orf43,
C12h12orf76, C13h1orf226, C13h2orf76, C14h5orf52, C15h14orf119, C15h14orf93, C15h8orf58, C17h10orf67, C19h16orf46, C19h16orf86, C19h19orf53, C19h1orf198, C1d, C1galt1c1, C1h10orf143, C1h11orf58, C1h11orf98, C1h19orf81, C1qbp, C1ql1, C1ql4, C1qtnf1, C1qtnf3, C1qtnf5, C1r,
C1rl, C1s, C2, C20h21orf58, C20h6orf136, C2cd2, C2cd2l, C2cd3, C2cd4a, C2cd4b, C2cd4c, C2cd5, C2h4orf46, C2h5orf22, C3, C3ar1, C3h11orf91, C3h11orf96, C3h9orf78, C4bpa, C4bpb, C4h2orf42, C5, C5h1orf122, C5h1orf159,
C5h1orf174, C5h1orf210, C5h1orf50, C5h9orf152, C5h9orf43, C7h12orf42, C7h12orf56, C7h22orf23, C7h8orf33, C8a, C8b, C8h11orf52, C8h11orf65, C8h11orf71, C8h15orf61, C8h3orf18, C8h3orf62, C9, C9h2orf69, C9h2orf72, Ca14, Ca2, Ca5a, Ca5b, Ca7,
Ca8, Caap1, Cab39, Cabcoco1, Cabin1, Cables1, Cables2, Cabp1, Cabp2, Cabyr, Cacfd1, Cacna1d, Cacna1g, Cacna1h, Cacnb3, Cacng2, Cactin, Cacybp, Cad, Cadps2, Cage1, Calb1, Calcrl, Cald1, Calhm6,
Calm1, Calm2, Calm3, Calml4, Calr, Calr3, Calu, Camk1, Camk2d, Camk2g, Camk2n1, Camk2n2, Camkk1, Camlg, Camsap1, Camsap2, Camsap3, Camta1, Camta2, Cand1, Cand2, Cant1, Canx, Cap1, Capn1,
Capn15, Capn2, Capn5, Capn7, Caprin1, Caprin2, Caps2, Capza1, Capza2, Capzb, Card10, Card19, Card6, Carhsp1, Carm1, Carmil1, Carmil3, Carnmt1, Cars1, Cars2, Casc3, Casd1, Cask, Caskin2, Casp12,
Casp2, Casp3, Casp7, Casp8, Casp8ap2, Casp9, Cast, Castor1, Castor2, Casz1, Cat, Catsper2, Catsperd, Cav2, Cavin1, Cavin3, Cbfa2t2, Cbfa2t3, Cbfb, Cbl, Cblb, Cblc, Cbll1, Cbln1, Cbln3,
Cbr4, Cbs, Cbx2, Cbx3, Cbx5, Cbx6, Cbx7, Cbx8, Cby1, Cby3, Cc2d1a, Cc2d1b, Ccar2, Ccdc102a, Ccdc107, Ccdc112, Ccdc117, Ccdc12, Ccdc120, Ccdc124, Ccdc126, Ccdc127, Ccdc13, Ccdc136, Ccdc137,
Ccdc138, Ccdc14, Ccdc141, Ccdc148, Ccdc149, Ccdc15, Ccdc150, Ccdc157, Ccdc159, Ccdc163, Ccdc167, Ccdc170, Ccdc174, Ccdc180, Ccdc182, Ccdc191, Ccdc22, Ccdc25, Ccdc28b, Ccdc3, Ccdc30, Ccdc32, Ccdc34, Ccdc40, Ccdc43,
Ccdc47, Ccdc50, Ccdc59, Ccdc6, Ccdc61, Ccdc62, Ccdc66, Ccdc68, Ccdc71, Ccdc71l, Ccdc74a, Ccdc78, Ccdc82, Ccdc86, Ccdc87, Ccdc88c, Ccdc90b, Ccdc91, Ccdc92, Ccdc92b, Ccdc97, Ccdc9b, Ccer2, Ccl24, Ccl27,
Ccl9, Ccm2, Ccna2, Ccnb1, Ccnc, Ccnd1, Ccnd3, Ccndbp1, Ccne1, Ccne2, Ccnf, Ccng1, Ccng2, Ccnh, Ccni, Ccnk, Ccnl2, Ccno, Ccnq, Ccnt1, Ccnt2, Ccny, Ccnyl1, Ccpg1, Ccr1,
Ccr1l1, Ccs, Ccser2, Cct2, Cct3, Cct4, Cct5, Cct6a, Cct6b, Cct7, Cct8, Ccz1, Cd164, Cd164l2, Cd1d1, Cd274, Cd276, Cd2ap, Cd2bp2, Cd300e, Cd302, Cd40, Cd44, Cd46, Cd47,
Cd59b, Cd63, Cd80, Cd81, Cd82, Cd83, Cd9, Cd99, Cdadc1, Cdan1, Cdc123, Cdc14a, Cdc14b, Cdc20, Cdc23, Cdc25a, Cdc25b, Cdc25c, Cdc26, Cdc27, Cdc34, Cdc37, Cdc37l1, Cdc40, Cdc42,
Cdc42bpa, Cdc42bpb, Cdc42bpg, Cdc42ep2, Cdc42ep3, Cdc42ep4, Cdc42ep5, Cdc42se1, Cdc42se2-ps1, Cdc45, Cdc50a, Cdc5l, Cdc6, Cdc7, Cdc73, Cdca2, Cdca3, Cdca4, Cdca5, Cdca7, Cdca7l, Cdca8, Cdh1, Cdh15, Cdh2,
Cdh5, Cdin1, Cdip1, Cdipt, Cdk1, Cdk10, Cdk11b, Cdk12, Cdk13, Cdk14, Cdk16, Cdk17, Cdk19, Cdk2, Cdk20, Cdk2ap1, Cdk2ap2, Cdk4, Cdk5, Cdk5r1, Cdk5rap1, Cdk5rap2, Cdk5rap3, Cdk6, Cdk7,
Cdk9, Cdkal1, Cdkl2, Cdkn1a, Cdkn1b, Cdkn1c, Cdkn2a, Cdkn2aip, Cdkn2b, Cdkn3, Cdnf, Cdo1, Cdon, Cdpf1, Cdr2, Cdr2l, Cds1, Cds2, Cdt1, Cdv3, Ceacam1, Ceacam20, Cebpa, Cebpb, Cebpd,
Cebpe, Cebpg, Cebpz, Cecr2, Celf6, Celsr3, Cemip, Cemip2, Cenatac, Cenpa, Cenpb, Cenpc, Cenpe, Cenpf, Cenph, Cenpi, Cenpl, Cenpn, Cenpo, Cenpt, Cenpu, Cenpw, Cep104, Cep112, Cep120,
Cep131, Cep135, Cep15, Cep170b, Cep19, Cep20, Cep290, Cep295, Cep350, Cep41, Cep43, Cep44, Cep55, Cep57, Cep57l1, Cep68, Cep72, Cep76, Cep78, Cep85, Cep85l, Cep89, Cep95, Cept1, Cerk,
Cers1, Cers2, Cers5, Cers6, Cert1, Ces1c, Ces1d, Ces1f, Ces2e, Ces2g, Ces2h, Cetn2, Cfap100, Cfap119, Cfap126, Cfap184, Cfap20, Cfap210, Cfap298, Cfap300, Cfap36, Cfap410, Cfap43, Cfap45, Cfap52,
Cfap69, Cfap70, Cfap77, Cfap96, Cfap97, Cfap97d1, Cfb, Cfdp1, Cfh, Cfhr2l1, Cfi, Cfl1, Cflar, Cgas, Cggbp1, Cgn, Cgnl1, Cgref1, Cgrrf1, Ch25h, Chac1, Chac2, Chad, Chaf1a, Chaf1b,
Chchd1, Chchd2l2, Chchd3, Chchd4, Chchd5, Chchd6, Chd1l, Chd2, Chd3, Chd4, Chd6, Chd8, Chdh, Chek1, Chek2, Cherp, Chfr, Chic2, Chka, Chkb, Chm, Chmp1a, Chmp1b2, Chmp2a, Chmp2b,
Chmp3, Chmp4b, Chmp4c, Chmp5, Chmp6, Chmp7, Chn2, Chordc1, Chp1, Chp2, Chpf, Chpf2, Chpt1, Chrd, Chrna5, Chst1, Chst11, Chst13, Chst14, Chst2, Chst8, Chsy1, Chtf18, Chtf8, Chtop,
Churc1, Ciao1, Ciao2a, Ciao2b, Ciao3, Ciapin1, Ciart, Cib1, Cib2, Cib4, Cibar2, Cic, Cideb, Ciita, Cilk1, Cilp2, Cimap1b, Cimip3, Cimip5, Cinp, Cip2a, Cipc, Cirbp, Cirsr, Cisd1,
Cisd2, Cisd3, Cish, Cit, Cited1, Cited2, Cited4, Ciz1, Ckap2, Ckap2l, Ckap4, Cklf, Cks1b, Cks2, Clasp1, Clasp2, Clasrp, Clba1, Clcc1, Clcn3, Clcn4, Clcn6, Clcn7, Cldn1, Cldn14,
Cldn23, Cldn3, Cldnd1, Clec16a, Clec2g, Clhc1, Clic1, Clic4, Clip2, Clk1, Clk2, Clk3, Clmb, Cln3, Cln6, Cln8, Clns1a, Clp1, Clpb, Clpp, Clptm1, Clptm1l, Clpx, Clspn, Clta,
Cltb, Cltc, Clu, Cluh, Clybl, Cmas, Cmbl, Cmc1, Cmip, Cmpk1, Cmtm3, Cmtm4, Cmtm6, Cmtm8, Cmtr1, Cmtr2, Cmya5, Cnbp, Cndp2, Cnep1r1, Cnih1, Cnksr3, Cnn2, Cnn3, Cnnm2,
Cnnm3, Cnnm4, Cnot1, Cnot11, Cnot12, Cnot3, Cnot4, Cnot6l, Cnot7, Cnot8, Cnot9, Cnp, Cnppd1, Cnpy2, Cnpy3, Cnpy4, Cnr2, Cntd1, Cntrl, Cntrob, Coa3, Coa4, Coa5, Coa6, Coa7,
Coasy, Cobll1, Cog1, Cog2, Cog3, Cog4, Cog6, Cog7, Cog8, Coil, Col11a1, Col16a1, Col18a1, Col23a1, Col27a1, Col4a1, Col4a5, Col5a1, Col6a1, Col6a2, Col8a1, Colgalt1, Commd2, Commd3, Commd4,
Commd6, Commd8, Commd9, Comp, Comt, Comtd1, Cop1, Copa, Copb1, Cope, Copg1, Copg2, Coprs, Cops2, Cops3, Cops4, Cops5, Cops6, Cops7a, Cops7b, Cops8, Cops9, Copz2, Coq10a, Coq10b,
Coq3, Coq4, Coq5, Coq6, Coq7, Coq8a, Coq8b, Coq9, Coro1a, Coro1b, Coro1c, Coro2b, Coro6, Coro7, Cotl1, Cox10, Cox11, Cox15, Cox16, Cox17, Cox18, Cox19, Cox20, Cox4i1, Cox5a,
Cox5b, Cox6a1, Cox6a2, Cox6b1, Cox6c, Cox7a2, Cox7a2l, Cox7b, Cox7c, Cox8a, Coxfa4, Coxfa4l3, Cp, Cpb2, Cpeb1, Cpeb2, Cped1, Cplane2, Cpm, Cpn1, Cpn2, Cpne3, Cpne8, Cpox, Cps1,
Cpsf1, Cpsf2, Cpsf3, Cpsf4, Cpsf6, Cpsf7, Cpt1a, Cpt1c, Cpt2, Cptp, Cr1l, Cramp1, Crat, Crb3, Crbn, Creb1, Creb3, Creb3l1, Creb3l2, Creb3l3, Creb5, Crebl2, Crebrf, Crebzf, Creg1,
Creld1, Creld2, Crem, Crim1, Crip1, Crip2, Cript, Crispld2, Crk, Crkl, Crlf2, Crls1, Crnkl1, Crocc, Crot, Crp, Crtam, Crtc1, Crtc2, Crtc3, Cry1, Cry2, Cryab, Crybg2, Cryl1,
Crym, Cryz, Cryzl1, Cs, Csad, Cse1l, Csf2ra, Csgalnact2, Csk, Csn1s2b, Csnk1a1, Csnk1d, Csnk1g2, Csnk2a1, Csnk2a2, Csnk2b, Cspg5, Csrnp1, Csrp1, Csrp2, Cst3, Cstb, Cstf1, Cstf2, Cstf2t,
Cstf3, Ctbp1, Ctbs, Ctcf, Ctdnep1, Ctdp1, Ctdsp1, Ctdsp2, Ctf1, Ctla2a, Ctnnbip1, Ctnnbl1, Ctnnd1, Ctns, Ctps1, Ctr9, Ctsa, Ctsb, Ctsc, Ctsd, Ctsf, Ctsh, Ctsl, Ctsz, Cttnbp2,
Cttnbp2nl, Ctu1, Ctu2, Ctxn1, Cuedc2, Cul1, Cul2, Cul3, Cul4a, Cul5, Cul7, Cul9, Cuta, Cutal, Cutc, Cux1, Cwc15, Cwc25, Cwc27, Cwf19l1, Cwf19l2, Cxadr, Cxcl1, Cxcl10, Cxcl12,
Cxcl14, Cxcl16, Cxcl2, Cxcl3, Cxcl9, Cxcr4, Cxhxorf38, Cxxc1, Cxxc4, Cyb561d1, Cyb561d2, Cyb5a, Cyb5b, Cyb5d1, Cyb5d2, Cyb5r3, Cyb5r4, Cyba, Cybc1, Cyc1, Cycs, Cyct, Cyfip1, Cyfip2, Cyp17a1,
Cyp1b1, Cyp20a1, Cyp26a1, Cyp26b1, Cyp27a1, Cyp2a1, Cyp2b1, Cyp2b2, Cyp2b3, Cyp2c22, Cyp2c23, Cyp2c55, Cyp2c6, Cyp2d3, Cyp2d4, Cyp2e1, Cyp2j10, Cyp2r1, Cyp2t1, Cyp2u1, Cyp39a1, Cyp3a18, Cyp3a23-3a1, Cyp46a1, Cyp4a1,
Cyp4a2, Cyp4a3, Cyp4f1, Cyp4f17, Cyp4f39, Cyp4f4, Cyp4f40, Cyp4f5, Cyp4v3, Cyp51, Cyp7a1, Cyp7b1, Cyp8b1, Cyren, Cyria, Cys1, Cyth1, Cyth2, Cyyr1, Czib, D2hgdh, Dab1, Dact1, Dact2, Dact3,
Dad1, Dag1, Dagla, Daglb, Dalrd3, Dap, Dap3, Dapk1, Dapk2, Dapk3, Dars1, Dars2, Daxx, Dazap1, Dazap2, Dbh, Dbi, Dbil5, Dbnl, Dbp, Dbt, Dcaf10, Dcaf11, Dcaf12, Dcaf13,
Dcaf15, Dcaf17, Dcaf4, Dcaf5, Dcaf6, Dcaf7, Dcaf8, Dcakd, Dcbld1, Dcbld2, Dcdc2a, Dck, Dclk1, Dclk2, Dclk3, Dclre1a, Dclre1b, Dclre1c, Dcp1b, Dcph1, Dcps, Dcst1, Dctn2, Dctn4, Dctn5,
Dctn6, Dctpp1, Dcun1d3, Dcun1d4, Dcun1d5, Dcxr, Ddah2, Ddb1, Ddb2, Ddhd1, Ddhd2, Ddi2, Ddias, Ddit3, Ddit4, Ddit4l, Ddost, Ddt, Ddx1, Ddx10, Ddx17, Ddx18, Ddx19a, Ddx19b, Ddx20,
Ddx21, Ddx23, Ddx24, Ddx25, Ddx27, Ddx28, Ddx3, Ddx31, Ddx39a, Ddx39b, Ddx3x, Ddx41, Ddx42, Ddx46, Ddx47, Ddx49, Ddx5, Ddx50, Ddx51, Ddx52, Ddx54, Ddx55, Ddx56, Ddx59, Ddx6,
Deaf1, Decr1, Decr2, Dedd2, Degs1, Dek, Dennd10, Dennd11, Dennd2b, Dennd2c, Dennd2d, Dennd3, Dennd5a, Dennd6a, Dennd6b, Denr, Depdc1, Depdc1b, Depdc5, Depdc7, Depp1, Deptor, Dera, Derl1, Derl2,
Desi1, Desi2, Det1, Dexi, Dffa, Dffb, Dgat1, Dgat2, Dgcr2, Dgcr8, Dgka, Dgkd, Dgke, Dgkg, Dgkq, Dgkz, Dguok, Dhcr24, Dhcr7, Dhdds, Dhdh, Dhfr, Dhodh, Dhrs1, Dhrs11,
Dhrs3, Dhrs4, Dhrs7, Dhrs7b, Dhrsx, Dhtkd1, Dhx15, Dhx16, Dhx29, Dhx32, Dhx33, Dhx34, Dhx35, Dhx36, Dhx37, Dhx38, Dhx40, Dhx58, Dhx8, Dhx9, Diablo, Diaph1, Diaph3, Dimt1, Dio1,
Dip2a, Dip2b, Dipk1a, Dipk2a, Dis3l, Disc1, Disp1, Disp2, Dkc1, Dlat, Dlc1, Dld, Dlec1, Dlg1, Dlg3, Dlg5, Dlgap5, Dll1, Dll4, Dlst, Dlx1, Dmac1, Dmac2, Dmac2l, Dmap1,
Dmbx1, Dmd, Dmgdh, Dmrt1, Dmrt3, Dmtf1, Dmwd, Dmxl1, Dmxl2, Dnaaf1, Dnaaf10, Dnaaf19, Dnaaf4, Dnaaf5, Dnaaf9, Dnah1, Dnah2, Dnah6, Dnah9, Dnai1, Dnai2, Dnai4, Dnai7, Dnaja1, Dnaja2,
Dnaja3, Dnajb1, Dnajb11, Dnajb12, Dnajb14, Dnajb2, Dnajb4, Dnajb5, Dnajb9, Dnajc1, Dnajc10, Dnajc11, Dnajc12, Dnajc13, Dnajc14, Dnajc15, Dnajc16, Dnajc17, Dnajc18, Dnajc19, Dnajc2, Dnajc21, Dnajc22, Dnajc24, Dnajc25,
Dnajc28, Dnajc3, Dnajc30, Dnajc4, Dnajc5, Dnajc7, Dnajc8, Dnal1, Dnal4, Dnali1, Dnase1l1, Dnase2, Dnase2b, Dnhd1, Dnlz, Dnm1, Dnm1l, Dnm2, Dnm3, Dnmbp, Dnmt1, Dnmt3b, Dnpep, Dnph1, Dnttip1,
Dnttip2, Dock1, Dock3, Dock5, Dock6, Dock7, Dock8, Dock9, Dohh, Dok1, Dok4, Dolk, Dolpp1, Donson, Dop1a, Dop1b, Dorip1, Dot1l, Dpcd, Dpf1, Dpf2, Dpf3, Dph1, Dph2, Dph3,
Dph5, Dph6, Dpm1, Dpm2, Dpm3, Dpp3, Dpp4, Dpp7, Dpp8, Dpp9, Dpt, Dpy19l1, Dpy19l3, Dpy19l4, Dpy30, Dpyd, Dpys, Dpysl2, Dpysl3, Dpysl4, Dpysl5, Dqx1, Dram1, Dram2, Drap1,
Draxin, Drc3, Drc8, Drc9, Drg1, Drg2, Drosha, Dsc2, Dscc1, Dse, Dsg2, Dsn1, Dsp, Dst, Dstn, Dstyk, Dtd1, Dtd2, Dtl, Dtnb, Dtnbp1, Dtwd2, Dtx2, Dtx3, Dtx3l,
Dtymk, Duoxa1, Dus1l, Dus2, Dus3l, Dus4l, Dusp1, Dusp10, Dusp12, Dusp15, Dusp18, Dusp19, Dusp22, Dusp28, Dusp3, Dusp4, Dusp5, Dusp6, Dusp7, Dusp9, Dut, Dux4, Dvl1, Dvl2, Dvl3,
Dxo, Dym, Dync1h1, Dync1li2, Dync2h1, Dync2i1, Dync2i2, Dync2li1, Dynll1, Dynll2, Dynlrb1, Dynlrb2, Dynlt1, Dynlt2, Dynlt2b, Dynlt3, Dyrk1b, Dyrk2, Dyrk3, Dysf, Dzank1, Dzip1, E2f1, E2f3, E2f4,
E2f6, E2f7, E2f8, E4f1, Eaf2, Ears2, Ebag9, Ebf1, Ebf2, Ebf3, Ebp, Ebpl, Ecd, Ece1, Ech1, Echdc1, Echdc3, Eci1, Eci2, Ecpas, Ecsit, Ect2, Eda, Edar, Edaradd,
Edc3, Edc4, Edem1, Edem2, Edem3, Edf1, Edn1, Edn3, Edrf1, Eed, Eef1a1, Eef1akmt1, Eef1akmt3, Eef1akmt4, Eef1b2, Eef1e1, Eef1g, Eef2, Eef2k, Eef2kmt, Eefsec, Eeig1, Eeig2, Eepd1, Efcab11,
Efcab14, Efemp2, Efhb, Efhd1, Efhd2, Efl1, Efna1, Efna2, Efna3, Efna4, Efnb1, Efnb2, Efr3a, Efr3b, Efs, Eftud2, Egfr, Egln2, Egr2, Egr3, Ehbp1l1, Ehd1, Ehd2, Ehd4, Ehhadh,
Ehmt1, Ehmt2, Eid1, Eid2, Eid2b, Eif1, Eif1a, Eif1ad, Eif1ax, Eif1b, Eif2a, Eif2ak1, Eif2ak2, Eif2ak3, Eif2ak4, Eif2b1, Eif2b3, Eif2b4, Eif2b5, Eif2d, Eif2s1, Eif2s2, Eif2s3, Eif2s3y, Eif3b,
Eif3c, Eif3d, Eif3e, Eif3f, Eif3g, Eif3i, Eif3j, Eif3k, Eif3m, Eif4a1, Eif4a2, Eif4a3, Eif4b, Eif4e, Eif4e2, Eif4e3, Eif4ebp1, Eif4ebp2, Eif4ebp3, Eif4enif1, Eif4g1, Eif4g2, Eif4h, Eif5, Eif5a,
Eif5a2, Eif6, Eipr1, Elac2, Elapor1, Elavl1, Elavl2, Elf3, Elk4, Ell, Ell2, Ell3, Elmo2, Elmo3, Elmod2, Elmod3, Eloa, Elob, Eloc, Elof1, Elovl1, Elovl2, Elovl3, Elp1, Elp2,
Elp3, Elp5, Elp6, Emb, Emc1, Emc10, Emc2, Emc3, Emc4, Emc6, Emc7, Emc8, Emc9, Emd, Eme2, Emg1, Eml2, Eml3, Eml5, Eml6, Emp2, Emp3, Emsy, En1, Enah,
Enc1, Endog, Engase, Enho, Enkd1, Enkur, Eno1, Eno3, Eno4, Enoph1, Enox2, Enpp1, Enpp2, Enpp3, Enpp4, Enpp5, Enpp7, Ensa, Entpd2, Entpd4, Entpd6, Entpd7, Entr1, Entrep3, Eny2,
Eogt, Eola1, Eomes, Ep300, Ep400, Epas1, Epb41l1, Epc1, Epc2, Epcam, Epg5, Epha1, Epha2, Epha3, Epha4, Epha7, Ephb2, Ephb3, Ephb4, Ephx1, Ephx2, Epm2a, Epm2aip1, Epn1, Epn2,
Epop, Epor, Eprs1, Eps15, Eps15l1, Eps8l2, Erbb3, Erc1, Ercc1, Ercc2, Ercc3, Ercc4, Ercc5, Ercc6, Ercc6l, Ercc8, Erf, Erg28, Ergic3, Erh, Eri1, Eri2, Eri3, Erich1, Erich2,
Erich5, Erlec1, Erlin1, Erlin2, Ermard, Ern1, Ero1a, Ero1b, Erp29, Erp44, Errfi1, Esam, Esco2, Esd, Esf1, Espnl, Esrp2, Esrra, Ess2, Esyt1, Esyt2, Esyt3, Etf1, Etfb, Etfbkmt,
Etfdh, Ethe1, Etnk1, Etnk2, Etnppl, Ets1, Ets2, Etv1, Etv3, Etv4, Etv5, Etv6, Eva1a, Eva1b, Eva1c, Evc, Evi5, Evi5l, Ewsr1, Exd1, Exo5, Exoc3, Exoc3l4, Exoc4, Exoc5,
Exoc6, Exoc6b, Exoc8, Exog, Exosc1, Exosc10, Exosc2, Exosc3, Exosc4, Exosc5, Exosc7, Exosc8, Exosc9, Exph5, Ext1, Ext2, Extl1, Extl2, Eya3, Ezh2, F10, F11, F11r, F13b, F2,
F2r, F2rl1, F2rl2, F3, F7, F8a1, F9, Fa2h, Faap100, Faap20, Faap24, Fabp1, Fabp2, Fabp3, Fabp5, Fadd, Fads1, Fads2, Fads3, Fads6, Faf2, Fah, Fahd1, Fahd2a, Fam110a,
Fam110c, Fam111a, Fam117a, Fam117b, Fam120a, Fam120b, Fam120c, Fam133b, Fam13a, Fam13b, Fam149b1, Fam151b, Fam161a, Fam161b, Fam162a, Fam167a, Fam167b, Fam168a, Fam168b, Fam174a, Fam177a1, Fam193a, Fam193b, Fam199x, Fam204a,
Fam20c, Fam216a, Fam217b, Fam219a, Fam219b, Fam220a, Fam221a, Fam221b, Fam222a, Fam227b, Fam228b, Fam229b, Fam241a, Fam25a, Fam32a, Fam32al1, Fam3a, Fam3c, Fam43a, Fam50a, Fam53a, Fam53b, Fam72a, Fam76b, Fam78a,
Fam89a, Fam89b, Fam8a1, Fam91a1, Fam98a, Fam98c, Fan1, Fancb, Fance, Fancg, Fancl, Fancm, Fank1, Far1, Farp2, Fars2, Farsa, Farsb, Fas, Fasn, Fastk, Fastkd1, Fastkd2, Fastkd3, Fat1,
Faul1, Faxdc2, Fbf1, Fbh1, Fbl, Fbln1, Fbp1, Fbp2, Fbxl12, Fbxl13, Fbxl15, Fbxl17, Fbxl17l1, Fbxl19, Fbxl20, Fbxl21, Fbxl3, Fbxl4, Fbxl8, Fbxo10, Fbxo2, Fbxo21, Fbxo22, Fbxo28, Fbxo3,
Fbxo30, Fbxo31, Fbxo32, Fbxo33, Fbxo36, Fbxo42, Fbxo43, Fbxo44, Fbxo45, Fbxo46, Fbxo5, Fbxo7, Fbxo8, Fbxo9, Fbxw11, Fbxw2, Fbxw4, Fbxw5, Fbxw8, Fbxw9, Fcf1, Fcgr2a, Fcgr2al1, Fcgrt, Fcho2,
Fchsd1, Fcsk, Fdft1, Fdps, Fdx1, Fdx2, Fdxacb1, Fdxr, Fech, Fem1a, Fem1b, Fem1c, Fen1, Fermt2, Fermt3, Fetub, Fez2, Fezf1, Fga, Fgb, Fgd6, Fgf1, Fgf12, Fgf21, Fgf22,
Fgf9, Fgfr1, Fgfr1op2, Fgfr2, Fgfr3, Fgfr4, Fgfrl1, Fgg, Fggy, Fgl1, Fhad1, Fhip1a, Fhip1b, Fhip2a, Fhip2b, Fhl1, Fhl3, Fhl4, Fhod1, Fhod3, Fibp, Ficd, Fig4, Fignl1, Fimp1,
Fip1l1, Fis1, Fitm1, Fitm2, Fiz1, Fkbp10, Fkbp14, Fkbp1a, Fkbp1b, Fkbp2, Fkbp3, Fkbp4, Fkbp5, Fkbp7, Fkbp8, Fkbp9, Fkbpl, Flad1, Flcn, Fli1, Flii, Flna, Flnb, Flot1, Flot2,
Flrt3, Flt3lg, Flt4, Flvcr1, Flvcr2, Flywch1, Fmc1, Fmnl1, Fmo3, Fmo4, Fmr1, Fn1, Fn3krp, Fnbp1l, Fnbp4, Fnip2, Fnta, Fntb, Focad, Fos, Fosb, Fosl1, Fosl2, Foxa1, Foxa2,
Foxa3, Foxc1, Foxd2, Foxe1, Foxg1, Foxi3, Foxj2, Foxk1, Foxk2, Foxl2, Foxm1, Foxo1, Foxo3, Foxo4, Foxo6, Foxp2, Foxred1, Fpgt, Frat2, Frg1, Frk, Frmd6, Frmd8, Frs2, Frs3,
Fscn1, Fsd1l, Fsip1, Fstl1, Fstl3, Ftcd, Fth1, Ftl1, Fto, Ftsj1, Ftsj3, Fubp1, Fubp3, Fuca1, Fuca2, Fundc1, Fundc2, Furin, Fus, Fut2, Fut7, Fuz, Fxn, Fxr2, Fxyd1,
Fxyd6, Fyco1, Fyn, Fzd1, Fzd4, Fzd5, Fzd7, Fzd9, Fzr1, G0s2, G2e3, G3bp1, G3bp2, G4, G6pc1, G6pc3, G6pd, Gaa, Gab1, Gabarap, Gabarapl1, Gabarapl2, Gabbr1, Gabpb1, Gabrb3,
Gad1, Gadd45a, Gadd45b, Gadd45g, Gadd45gip1, Gak, Gal3st1, Galc, Gale, Galk1, Galk2, Galm, Galns, Galnt10, Galnt11, Galnt18, Galnt7, Galt, Gamt, Gan, Ganab, Ganc, Gapdh, Gapdhl6, Gapvd1,
Gar1, Garin5a, Garre1, Gart, Gas1, Gas2, Gas2l1, Gas6, Gata2, Gata3, Gata4, Gatad1, Gatad2a, Gatb, Gatm, Gba1, Gba2, Gbe1, Gbf1, Gbp2, Gbp5, Gbx2, Gca, Gcat, Gcc1,
Gcc2, Gcdh, Gcfc2, Gcgr, Gch1, Gchfr, Gck, Gclc, Gclm, Gcn1, Gcnt2, Gcsh, Gda, Gdap2, Gde1, Gdf1, Gdf15, Gdi1, Gdi2, Gdnf, Gdpd1, Gemin2, Gemin4, Gemin5, Gemin6,
Gemin8, Gen1, Get3, Get4, Gfi1, Gfm1, Gfm2, Gfod1, Gfod2, Gfpt1, Gfpt2, Gfus, Gfy, Gga2, Gga3, Ggct, Ggcx, Ggn, Ggnbp2, Ggps1, Ggt1, Ggt7, Ghdc, Ghitm, Ghr,
Gid4, Gid8, Gigyf2, Gimap9, Gin1, Ginm1, Gins1, Gins2, Gins3, Gins4, Gipc1, Git2, Gja1, Gja3, Gja4, Gjb1, Gjb2, Gjc1, Gk, Gkap1, Gkn3, Gla, Glb1, Glb1l, Glb1l2,
Glcci1, Gle1, Glg1, Gli1, Gli3, Gli4, Glis2, Glis3, Glmn, Glmp, Glo1, Glod4, Glrx, Glrx2, Glrx3, Glrx5, Gls, Gls2, Glt8d1, Gltp, Gltpd2, Glud1, Glul, Glyat, Glyctk,
Glyr1, Gm2a, Gmcl1, Gmds, Gmeb2, Gmip, Gmnn, Gmppb, Gmpr, Gmpr2, Gmps, Gna11, Gna12, Gna13, Gna14, Gnai1, Gnai2, Gnai3, Gnaq, Gnas, Gnb1l, Gnb2, Gnb5, Gne, Gng10
